abolished CLRC complex binding
Schizosaccharomyces pombe, PomBase single-locus phenotype annotations

A molecular function phenotype in which CLRC complex binding by a gene product (usually a protein) in a mutant does not occur. The affected gene product may be encoded by the mutated gene, or by a different gene.

Identifier: FYPO:0007597
Synonyms: abolished CLRC ubiquitin ligase complex binding; CLRC binding complex abolished
Parent terms: is a abnormal protein complex binding

Genes whose perturbation gives this phenotype (1):
- stc1 (CLRC complex-Argonaute linker protein Stc1): stc1-ZF1+2 (partial_amino_acid_deletion, Not assayed or wild type, Co-immunoprecipitation experiment) PMID:23613586
